Gene set: PMP2
Species: Homo sapiens
Database: Harmonizome dataset Hub Proteins Protein-Protein Interactions
Description: peripheral myelin protein 2.  (NCBI Entrez Gene Database, 5375)
Link: http://www.ncbi.nlm.nih.gov/gene/5375
Set type: hub protein
Association: protein-hub protein associations from aggregated protein-protein interaction data
Measurement: association by data aggregation

Genes (72):
PCSK2, SACM1L, HSD17B7, REEP5, ATP6V0D1, GNPDA1, WBP1, ATP6V1H, EBP, SLC31A2, RNF144A, GAS1, PIGK, RPN2, BAIAP2, HMGB2, TCIRG1, VMA21, ARF1, PDIA6, FTH1, MCHR1, SLC25A19, SCFD1, PROKR1,
ANKLE1, KCNH7, GPX2, HIP1, GPT, ALG6, ARF3, CTSC, CNDP2, VPS45, ZMPSTE24, NDC1, SNX3, STARD7, GOT1, SMPD2, GPAA1, ORM2, SELENOI, SNX4, FURIN, TGFBR2, PIGN, CNTNAP1, SEC61A1,
MSMO1, FA2H, RTN2, GPT2, ARL1, CACNB3, PYCARD, KIF23, CBR1, SELENOK, SEC62, SEC24B, HHATL, SERINC5, RAB1A, ERGIC2, SURF4, NSG1, CDIPT, SSH1, ARHGEF1, TERF1
